Organism: Homo sapiens
Source: MSigDB 2026.2.Hs, GO biological process

Members (165):
ADRM1 AFF1 AFF2 AFF3 AFF4 ASF1A ASF1B BRD2 BRD3 BRD4 BTBD18 CCAR2 CCNK CCNT1 CCNT2 CDC73 CDK12 CDK13 CDK9 CDKL5 CTDP1 CTNNB1 CTR9 EAF1 EAF2
EAPP ELL ELL2 ELL3 ELOA ELOA2 ELOB ELOF1 ELP2 ENY2 EPOP ERCC3 ERCC6 GLYR1 GTF2F1 GTF2F2 HEXIM1 HIRA HMGN1 HNRNPU INTS1 INTS10 INTS11 INTS12 INTS13
INTS14 INTS15 INTS2 INTS3 INTS4 INTS5 INTS6 INTS7 INTS8 INTS9 IWS1 KAT7 LARP7 LDB1 LEO1 MAP2K1 MED1 MED10 MED11 MED14 MED15 MED16 MED17 MED18 MED19
MED20 MED21 MED22 MED23 MED24 MED25 MED26 MED27 MED28 MED29 MED30 MED31 MED4 MED6 MED7 MED8 MED9 NCBP1 NCBP2 NELFA NELFB NELFCD NELFE PAF1 PARP1
PCID2 POLR1A POLR1B POLR1C POLR1D POLR1E POLR1F POLR1G POLR1H POLR2A POLR2B POLR2C POLR2D POLR2E POLR2F POLR2G POLR2H POLR2I POLR2J POLR2K POLR2L POLR2M POLR3B PPP1CA PPP1R10
PPP2CA PPP2R1A PWWP2A PWWP2B RAD54L2 RECQL5 RN7SK RNF168 RNF8 RTF1 SART3 SCAF8 SETD2 SETD5 SIRT6 SKIC8 SOX10 SSRP1 SUPT16H SUPT4H1 SUPT5H SUPT6H TCEA1 TCEA2 TCEA3
TCEANC TCEANC2 TCERG1 TEFM TOX4 USP15 VHL WDR43 WDR82 ZC3H4 ZC3H6 ZC3H8 ZMYND11 ZMYND8 ZNF326

Set: GOBP_DNA_TEMPLATED_TRANSCRIPTION_ELONGATION
DNA-templated transcription elongation
Exact source: GO:0006354
